WDR44 (Homo sapiens): relations recorded in curated interaction databases

WDR44 interacts with ACE2 (BioGRID) [PMID 34709727]; ACSF2 (IntAct/BioGRID) [PMID 28514442]; ACTB (BioGRID) [PMID 35271311]; ACTG1 (BioGRID) [PMID 35271311]; ARHGEF1 (BioGRID) [PMID 35831314]; ASMTL (IntAct/BioGRID) [PMID 28514442, 33961781]; ATP6V1H (BioGRID) [PMID 22863883]; BTNL9 (BioGRID) [PMID 33961781]; C22orf42 (BioGRID) [PMID 33961781]; CANX (IntAct/BioGRID) [PMID 29568061]; CCDC6 (BioGRID) [PMID 35384245]; CFTR (IntAct) [PMID 36012204]; CRLF2 (BioGRID) [PMID 33961781]; CSNK2A1 (IntAct/BioGRID) [PMID 22113938, 35271311]; CX3CL1 (BioGRID) [PMID 33961781]; DCAF15 (BioGRID) [PMID 31452512]; DHX16 (BioGRID) [PMID 22939629]; DLK1 (BioGRID) [PMID 26186194, 33961781]; EGFR (IntAct/BioGRID) [PMID 35384245]; ELAVL1 (BioGRID) [PMID 19322201]; EMC8 (BioGRID) [PMID 35271311]; EP300 (BioGRID) [PMID 33742100]; EZR (IntAct/BioGRID) [PMID 29568061]; FBXL19 (BioGRID) [PMID 24035498]; FGFR1 (IntAct/BioGRID) [PMID 35384245].
WDR44 interacts with FGFR4 (IntAct/BioGRID) [PMID 35384245]; GRB2 (IntAct/BioGRID) [PMID 20936779, 21706016]; HAVCR2 (IntAct/BioGRID) [PMID 28514442, 33961781]; HEATR6 (BioGRID) [PMID 35831314]; HEPACAM2 (BioGRID) [PMID 26186194]; HRAS (BioGRID) [PMID 30442766]; HSPH1 (BioGRID) [PMID 35831314]; IGF1R (IntAct/BioGRID) [PMID 35384245]; ILF2 (BioGRID) [PMID 22939629]; INSR (IntAct/BioGRID) [PMID 35384245]; KBTBD7 (IntAct/BioGRID) [PMID 28514442, 33961781]; KCNE3 (BioGRID) [PMID 33961781]; KIF2A (BioGRID) [PMID 35831314]; KRAS (BioGRID) [PMID 30442766, 34079125]; LARP1 (BioGRID) [PMID 35831314]; LRRC59 (BioGRID) [PMID 34079125]; LSM4 (BioGRID) [PMID 22939629]; LSM7 (BioGRID) [PMID 22939629]; MANSC1 (IntAct/BioGRID) [PMID 28514442, 33961781]; MARCKS (BioGRID) [PMID 34079125]; MCM3 (BioGRID) [PMID 35831314]; MREG (BioGRID) [PMID 26186194, 33961781]; MSRA (BioGRID) [PMID 32456285]; NAA40 (BioGRID) [PMID 33916271]; NRAS (BioGRID) [PMID 30442766].
WDR44 interacts with OR5F1 (BioGRID) [PMID 26186194]; OSBP (BioGRID) [PMID 35831314]; OSBPL11 (BioGRID) [PMID 22863883]; PBK (BioGRID) [PMID 35831314]; PCM1 (BioGRID) [PMID 35384245]; PDHB (BioGRID) [PMID 35831314]; PDP1 (IntAct/BioGRID) [PMID 28514442]; PDXDC1 (BioGRID) [PMID 22863883]; PECAM1 (IntAct) [PMID 32814053]; PFN1 (BioGRID) [PMID 34079125]; PIP4K2C (BioGRID) [PMID 35831314]; POLD1 (BioGRID) [PMID 22863883]; PPP1CB (BioGRID) [PMID 35831314]; PRKN (BioGRID) [PMID 35256949]; PRPF39 (BioGRID) [PMID 22863883]; PTCH2 (BioGRID) [PMID 33961781]; PTPN1 (BioGRID) [PMID 32877691]; RAB11A (IntAct/BioGRID/HPRD) [PMID 10464283, 26496610, 28514442, 33961781, 34079125, 35271311 and 1 more]; RAB11B (IntAct/BioGRID) [PMID 26186194, 28514442, 33961781]; RAB25 (BioGRID) [PMID 37232246]; RAB5A (BioGRID) [PMID 34079125]; RET (IntAct/BioGRID) [PMID 35384245]; RHOB (BioGRID) [PMID 34079125]; RNPS1 (BioGRID) [PMID 33961781]; ROR2 (IntAct/BioGRID) [PMID 35384245].
WDR44 interacts with RPP30 (BioGRID) [PMID 35271311]; SEC13 (HPRD) [PMID 10747849]; SEC61B (BioGRID) [PMID 34079125]; SEC62 (BioGRID) [PMID 34079125]; SLC31A1 (BioGRID) [PMID 33961781]; SLC35F2 (BioGRID) [PMID 33961781]; SLK (BioGRID) [PMID 35831314]; SPINT2 (BioGRID) [PMID 26186194]; STX4 (BioGRID) [PMID 34079125]; STX7 (BioGRID) [PMID 34079125]; TEX19 (BioGRID) [PMID 33961781]; TGFBR2 (BioGRID) [PMID 26186194, 33961781]; TMEM150A (BioGRID) [PMID 33961781]; TMEM174 (BioGRID) [PMID 33961781]; TMEM52B (BioGRID) [PMID 26186194, 33961781]; TMEM74 (BioGRID) [PMID 33961781]; TP53 (BioGRID) [PMID 32807901]; TPCN2 (IntAct/BioGRID) [PMID 28514442, 33961781]; TRIM67 (BioGRID) [PMID 36215168]; TRIP10 (BioGRID) [PMID 22863883]; USP47 (BioGRID) [PMID 22863883]; USP48 (BioGRID) [PMID 35831314]; VAPA (IntAct/BioGRID) [PMID 24885147, 28514442, 33961781, 35271311]; VAPB (IntAct/BioGRID) [PMID 24885147, 26186194, 28514442, 33961781, 35271311]; VIRMA (BioGRID) [PMID 29507755].
WDR44 interacts with VSIG4 (BioGRID) [PMID 26186194, 33961781].